Organism: Homo sapiens
Source: DGIdb

Targets (11):
- ATAD5 (ATPase family AAA domain containing 5): DTC
- ATXN2 (ataxin 2): DTC
- EHMT2 (euchromatic histone lysine methyltransferase 2): DTC
- FEN1 (flap structure-specific endonuclease 1): DTC
- GMNN (geminin DNA replication inhibitor): DTC
- KDM4A (lysine demethylase 4A): DTC
- POLK (DNA polymerase kappa): DTC
- SMAD3 (SMAD family member 3): DTC
- TMPRSS15 (transmembrane serine protease 15): DTC
- UBE2N (ubiquitin conjugating enzyme E2 N): DTC
- USP2 (ubiquitin specific peptidase 2): DTC

Compound: AKT INHIBITOR IV
